GO term: nucleosome assembly
Species: Schizosaccharomyces pombe
Database: Gene Ontology annotations
Description: The aggregation, arrangement and bonding together of a nucleosome, the beadlike structural units of eukaryotic chromatin composed of histones and DNA.
Identifier: GO:0006334
Synonyms: nucleosome modeling
Parent terms: is a nucleosome organization; is a protein-DNA complex assembly; part of chromatin organization
Aspect: biological process
Evidence codes: IBA biological aspect of ancestor; IEA electronic annotation; ISS sequence or structural similarity; NAS non-traceable author statement

Genes annotated directly (8):
- slm9 (histone H3.3-H4 chaperone, HIR complex WD repeat subunit Hip2): involved in, NAS PMID:20976105
- nap2 (nucleosome assembly protein Nap2): involved in, IEA; ISS; IBA
- asf1 (histone H3-H4 chaperone Asf1): involved in, IEA
- ccp1 (CENP-A histone disassembly chaperone Ccp1): involved in, IEA
- nap1 (histone H2A-H2B chaperone Nap1): involved in, IEA; ISS; IBA
- hip3 (histone chaperone Hip3): involved in, NAS PMID:20976105
- hip4 (histone H3.3-H4 chaperone, HIR complex subunit Hip4): involved in, NAS PMID:20976105
- hip1 (histone chaperone Hip1): involved in, NAS PMID:20976105

Genes annotated directly: involved in, IBA (6):
- hhf1 (histone H4 h4.1)
- hhf2 (histone H4 h4.2)
- hhf3 (histone H4 h4.3)
- pcf1 (histone H3-H4 chaperone, CAF assembly factor (CAF-1) complex subunit A Pcf1)
- pcf2 (CAF assembly factor complex subunit B Pcf2)
- spt2 (histone H3-H4 chaperone Spt2)

Complexes and other annotated entities (1):
- HIR histone chaperone complex: involved in, NAS PMID:20976105
